Organism: Mus musculus
Source: Alliance of Genome Resources curated wild-type expression
Aspect: anatomical structure

Genes expressed here (1):
- Mixl1 (Mix paired-like homeobox): (TS10, immunohistochemistry) PMID:24632399

Structure: extraembryonic primitive streak
Identifier: EMAPA:38138
Parent terms: part of extraembryonic component
